Organism: Homo sapiens
Source: Enrichr library Jensen DISEASES
Set type: genes associated with a disease
Resource: http://diseases.jensenlab.org/

Genes (19):
ARHGAP22, BAHCC1, COIL, DCPS, DDX20, GEMIN5, GTF2H2, HNRNPA1, HNRNPR, KHDRBS1, MYPOP, PFN2, PLS3, SERF1A, SERF1B, SRSF1, STRAP, SYNCRIP, ZPR1

Gene list: Spinal muscular atrophy
